Organism: Homo sapiens
Source: Enrichr library Rummagene transcription factors
Set type: gene sets mined from supplementary tables of open-access papers
Resource: https://rummagene.com/

Genes (101):
ABHD5, ABTB1, ACOX1, AGO4, ANKRD13D, ANP32A, ANP32CP, ANPEP, ARAP1, ARAP3, ARHGAP27, ARHGEF2, ARID3A, ATG16L2, ATOSB, ATP6V1A, BEST1, C5AR2, CASC3, CDK19, CHST15, CPPED1, DAPK2, DENND3, DHX34,
EEPD1, ELL, ENTPD1, EPS15L1, ERGIC1, FMNL1, GIT2, GLT1D1, GMIP, HAL, HDAC5, HGS, INKA2, KDM4B, KIF13A, LASP1, LPGAT1, LRRC4, LSP1, MAP2K4, MAPK3, MARK2, MAST3, MBD6, MCU,
MEGF9, MTMR3, MYO1F, MYO9B, NFYC, NPL, NR6A1, NUMB, OAZ2, OSBPL11, PACSIN2, PAK2, PANX2, PBX2, PDLIM7, PLEKHM1, PSME3, PTAFR, RAB7A, RAF1, RASGRP4, RASSF2, RBM47, RCOR1, REPS2,
RGL2, RPGR, SCYL1, SEC14L1, SLC19A1, SLC45A4, SLC6A6, SLCO3A1, SNAP23, STAT6, STK40, TBL1X, TBL1Y, TFE3, TMEM43, TYK2, UBE2R2, UBE4B, ULK1, UNC119, USP4, WWP2, ZBTB34, ZFAND3, ZNF516,
ZNF746

Gene list: PMC4580625-pone.0138726.s006.xlsx-Immune Molecular modules-STAT6 Mod STAT6
Study: PMC4580625
